HSPA1A (Homo sapiens): relations recorded in curated interaction databases (part 2 of 3)

HSPA1A interacts with HAUS1 (BioGRID) [PMID 23443559, 33961781]; HAUS2 (BioGRID) [PMID 23443559]; HAUS4 (BioGRID) [PMID 33961781]; HBA1 (DIP) [PMID 25156257]; HBA2 (DIP) [PMID 25156257]; HBB (DIP) [PMID 25156257]; HCFC1 (BioGRID/HPRD) [PMID 12670868, 32687490]; HCK (BioGRID) [PMID 31980649]; HDAC1 (BioGRID/HPRD) [PMID 12670868, 31980649, 34709266, 35831314]; HDAC2 (HPRD) [PMID 12670868]; HDAC4 (BioGRID) [PMID 27684187]; HDAC5 (BioGRID) [PMID 21081666]; HDAC6 (BioGRID) [PMID 26643866, 35676659]; HDGF (BioGRID) [PMID 32687490]; HDGFL2 (BioGRID) [PMID 32687490]; HDLBP (BioGRID) [PMID 33961781]; HEATR6 (BioGRID) [PMID 32687490]; HEBP1 (BioGRID) [PMID 32687490]; HEMGN (IntAct/BioGRID) [PMID 22712502, 24740910]; HEXIM1 (HPRD) [PMID 12670868]; HEY1 (BioGRID) [PMID 27129302, 33961781]; HEY2 (BioGRID) [PMID 33961781]; HGS (BioGRID) [PMID 33961781]; HIKESHI (IntAct) [PMID 22541429]; HINT1 (BioGRID) [PMID 32687490].
HSPA1A interacts with HIP1 (BioGRID) [PMID 32687490]; HIP1R (BioGRID) [PMID 32687490]; HIPK2 (BioGRID) [PMID 27787517]; HIVEP1 (BioGRID) [PMID 21988832]; HLA-DRB1 (IntAct) [PMID 24428437]; HMCES (BioGRID) [PMID 33961781]; HMG20A (BioGRID) [PMID 35831314]; HMG20B (BioGRID) [PMID 35831314]; HMGA1 (IntAct/BioGRID) [PMID 18850631]; HMGCS1 (BioGRID) [PMID 32687490]; HMGN2 (BioGRID) [PMID 32687490]; HNRNPA1 (BioGRID) [PMID 25324306, 35831314]; HNRNPA2B1 (BioGRID) [PMID 32687490, 35271311, 35831314]; HNRNPAB (BioGRID) [PMID 35831314]; HNRNPC (BioGRID) [PMID 35831314]; HNRNPD (BioGRID/HPRD) [PMID 10205060, 35831314]; HNRNPDL (BioGRID) [PMID 32687490]; HNRNPF (BioGRID) [PMID 35831314]; HNRNPL (BioGRID) [PMID 35831314]; HNRNPM (BioGRID) [PMID 32687490]; HNRNPR (IntAct/BioGRID) [PMID 20808282, 35831314]; HNRNPU (BioGRID) [PMID 32687490, 35831314]; HNRNPUL1 (BioGRID) [PMID 32687490]; HSBP1 (HPRD) [PMID 9649501]; HSD17B10 (BioGRID) [PMID 32687490].
HSPA1A interacts with HSD17B11 (BioGRID) [PMID 32687490]; HSF1 (BioGRID/HPRD) [PMID 1628823, 9499401, 9699716, 21784850, 33961781, 35831314 and 1 more]; HSF2 (BIND/BioGRID) [PMID 15662014, 33961781]; HSP90AA1 (IntAct/BioGRID/HPRD) [PMID 9261129, 11413142, 11912194, 12093808, 12670868, 12853476 and 8 more]; HSP90AB1 (IntAct/BioGRID/HPRD) [PMID 16263121, 22939629, 32687490]; HSPA1B (IntAct) [PMID 18555782]; HSPA1L (BioGRID) [PMID 22939629, 32687490, 33957083, 33961781]; HSPA2 (BioGRID) [PMID 22939629, 33957083]; HSPA4 (BioGRID) [PMID 32687490, 33957083, 35271311]; HSPA5 (IntAct/DIP/BioGRID/HPRD) [PMID 16212417, 17184779, 20543829, 22863883, 22939629, 26496610 and 2 more]; HSPA6 (BioGRID) [PMID 22863883, 22939629, 33957083, 35831314]; HSPA8 (BioGRID/HPRD) [PMID 10205060, 12670868, 22863883, 22939629, 25864199, 27684187 and 2 more]; HSPA9 (BioGRID/HPRD) [PMID 16212417, 17184779, 32687490, 35831314]; HSPB1 (BioGRID/HPRD) [PMID 17184779, 35831314]; HSPBP1 (BIND/IntAct/BioGRID/HPRD) [PMID 9830037, 15694338, 16713569, 26264872, 33957083, 33961781 and 1 more]; HSPD1 (DIP/BioGRID/HPRD) [PMID 8776728, 16212417, 22939629, 35831314]; HSPE1 (BioGRID) [PMID 32687490]; HSPH1 (BioGRID/HPRD) [PMID 16263121, 32687490, 35271311]; HTT (IntAct/BioGRID) [PMID 25959826, 32814053]; HUWE1 (BioGRID) [PMID 32687490]; HYOU1 (BioGRID) [PMID 32687490]; HYPK (BioGRID) [PMID 23272104]; IARS1 (BioGRID) [PMID 32687490, 35831314]; IARS2 (BioGRID/HPRD) [PMID 16263121, 32687490]; ID2 (BioGRID) [PMID 26735018].
HSPA1A interacts with IDH1 (BioGRID) [PMID 32687490]; IDH3A (BioGRID) [PMID 32687490]; IFI16 (BioGRID) [PMID 31665637]; IFT74 (BioGRID) [PMID 32687490]; IGBP1 (BioGRID) [PMID 32687490]; IGF1R (BioGRID) [PMID 35384245]; IGF2BP1 (DIP) [PMID 20543829]; IGF2BP2 (BioGRID) [PMID 32687490]; IKBKG (BioGRID/HPRD) [PMID 11877453]; ILDR1 (BioGRID) [PMID 33961781]; ILF2 (IntAct/BioGRID) [PMID 20808282, 35831314]; ILF3 (IntAct/BioGRID) [PMID 20808282, 35831314]; ILK (BioGRID) [PMID 32687490]; ILKAP (BioGRID) [PMID 32687490]; ILRUN (BioGRID) [PMID 33961781]; IMPDH1 (IntAct) [PMID 14638689]; IMPDH2 (BioGRID) [PMID 34079125]; INF2 (BioGRID) [PMID 32687490, 33961781]; ING3 (HPRD) [PMID 12963728]; INKA2 (BioGRID) [PMID 31081062]; INO80 (BioGRID) [PMID 33658435]; INPPL1 (BioGRID) [PMID 19380743]; INS (BioGRID) [PMID 29764935]; INSIG1 (BioGRID) [PMID 32322062]; INSIG2 (BioGRID) [PMID 19815544, 32322062].
HSPA1A interacts with INSR (BioGRID) [PMID 35384245]; INSRR (BioGRID) [PMID 35384245]; IPO8 (BioGRID) [PMID 32687490]; IRF1 (BioGRID) [PMID 23729439]; IRF2BP1 (BioGRID) [PMID 33961781]; IRF2BP2 (BioGRID) [PMID 33961781]; IRF2BPL (BioGRID) [PMID 32687490]; IRS4 (HPRD) [PMID 11912194]; ISG15 (BioGRID) [PMID 16009940, 33024031]; IST1 (BioGRID) [PMID 32687490]; ITCH (BioGRID) [PMID 32687490]; ITFG1 (BioGRID) [PMID 25437307]; ITGA4 (BioGRID) [PMID 22623428]; ITGA6 (BioGRID) [PMID 32687490]; ITGAM (BioGRID) [PMID 32687490]; ITGB1 (BioGRID) [PMID 32687490]; IVD (BioGRID) [PMID 32687490]; JPT1 (BioGRID) [PMID 32687490]; JPT2 (BioGRID) [PMID 32687490]; JUN (IntAct) [PMID 25609649]; JUP (BioGRID) [PMID 32687490]; KARS1 (BioGRID) [PMID 32687490, 35831314]; KAT5 (HPRD) [PMID 12963728]; KAT6A (BioGRID) [PMID 36180891]; KATNA1 (BioGRID) [PMID 23904609].
HSPA1A interacts with KBTBD4 (BioGRID) [PMID 33417871]; KCNH2 (BioGRID) [PMID 27998983]; KCTD15 (BioGRID) [PMID 33961781]; KCTD9 (BioGRID) [PMID 36055981]; KDM1A (BioGRID) [PMID 16140033, 34079125, 34709266, 35831314]; KDR (BioGRID) [PMID 35384245]; KHSRP (BioGRID) [PMID 32687490]; KIAA1143 (BioGRID) [PMID 32687490]; KIAA1549 (BioGRID) [PMID 17979178, 27684187, 31980649]; KIAA1671 (BioGRID) [PMID 33961781]; KIF11 (BioGRID) [PMID 33961781]; KIF21A (BioGRID) [PMID 32687490]; KIF23 (BioGRID) [PMID 32687490]; KIF5B (BioGRID) [PMID 32687490, 35831314]; KLC1 (BioGRID) [PMID 35831314]; KLHL34 (BioGRID) [PMID 28514442, 33961781]; KNL1 (BioGRID) [PMID 32687490, 33961781]; KNSTRN (BioGRID) [PMID 24718257]; KPLCE (BioGRID) [PMID 32687490]; KPNA5 (IntAct) [PMID 25158218]; KPRP (BioGRID) [PMID 32687490]; KRT1 (HPRD) [PMID 16212417]; KRT18 (BioGRID/HPRD) [PMID 7529764, 16212417, 32687490]; KRT7 (HPRD) [PMID 11888936]; KRT78 (BioGRID) [PMID 32687490].
HSPA1A interacts with KRT8 (HPRD) [PMID 16212417]; KRT9 (HPRD) [PMID 16212417]; KRTAP13-3 (BioGRID) [PMID 33961781]; KTN1 (BioGRID) [PMID 32687490]; LAMC1 (BioGRID) [PMID 32687490]; LAMP1 (BioGRID) [PMID 32687490]; LAMP2 (BioGRID) [PMID 32687490]; LAMTOR1 (BioGRID) [PMID 34079125]; LARP7 (BioGRID) [PMID 26725010]; LARS1 (BioGRID) [PMID 35831314]; LASP1 (BioGRID) [PMID 32687490, 33961781]; LCK (BioGRID) [PMID 31980649, 34079125]; LDB3 (BioGRID) [PMID 26186194, 28514442, 33961781]; LDHA (BioGRID/HPRD) [PMID 16263121, 32687490]; LGALS1 (BioGRID) [PMID 32687490]; LGALS3BP (BioGRID) [PMID 23443559]; LHPP (BioGRID) [PMID 33948363]; LIG1 (BioGRID) [PMID 33961781]; LIMA1 (BioGRID) [PMID 32687490]; LIMD1 (BioGRID) [PMID 33961781]; LIME1 (BioGRID) [PMID 33961781]; LIN54 (BioGRID) [PMID 32687490]; LMAN1 (BioGRID) [PMID 22337587]; LMNA (HPRD) [PMID 16212417]; LMNB1 (BioGRID) [PMID 32687490].
HSPA1A interacts with LMTK2 (BioGRID) [PMID 35384245]; LMTK3 (BioGRID) [PMID 35384245]; LNPK (BioGRID) [PMID 34079125]; LOX (IntAct) [PMID 21536655]; LOXL4 (BioGRID) [PMID 33961781]; LPCAT1 (BioGRID) [PMID 32687490]; LPP (BioGRID) [PMID 32687490]; LRCH2 (BioGRID) [PMID 33961781]; LRFN4 (IntAct) [PMID 22677168]; LRPPRC (BioGRID) [PMID 32687490]; LRRC28 (BioGRID) [PMID 26186194]; LRRC40 (BioGRID) [PMID 33961781]; LRRC47 (BioGRID) [PMID 32687490]; LRRC8E (BioGRID) [PMID 33961781]; LRRK2 (IntAct/BioGRID) [PMID 29519959, 31046837]; LTK (BioGRID) [PMID 35384245]; LUZP1 (BioGRID) [PMID 33961781]; LYPLA2 (BioGRID) [PMID 32687490]; M6PR (BioGRID) [PMID 32687490]; MACROH2A1 (BioGRID) [PMID 32687490]; MAD1L1 (BioGRID) [PMID 33961781]; MAD2L1 (BioGRID) [PMID 32687490]; MAGEA3 (BioGRID) [PMID 31267705]; MAGEA4 (BioGRID) [PMID 32687490]; MAGED1 (BioGRID) [PMID 32687490].
HSPA1A interacts with MAGED2 (BioGRID) [PMID 32687490]; MAGOH (IntAct/BioGRID) [PMID 23084401]; MANF (BioGRID) [PMID 32687490]; MAP1A (BioGRID) [PMID 33961781]; MAP1B (BioGRID) [PMID 32687490, 35777956]; MAP1LC3A (IntAct/BioGRID) [PMID 20562859, 22963397]; MAP1LC3B (IntAct) [PMID 20562859, 32814053]; MAP2K1 (IntAct/BioGRID) [PMID 17979178]; MAP2K2 (BioGRID) [PMID 31980649, 33961781]; MAP2K3 (BioGRID) [PMID 31980649]; MAP2K5 (BioGRID) [PMID 31980649]; MAP3K13 (BioGRID) [PMID 36736316]; MAP3K14 (BioGRID) [PMID 31980649]; MAP3K20 (BioGRID) [PMID 33961781]; MAP3K21 (BioGRID) [PMID 28757353]; MAP3K5 (BioGRID/HPRD) [PMID 12391142]; MAP3K7 (BioGRID) [PMID 33961781]; MAP4 (BioGRID) [PMID 32687490, 35831314]; MAP4K3 (BioGRID) [PMID 36736316]; MAP4K5 (BioGRID) [PMID 36736316]; MAPK1 (BioGRID) [PMID 32687490]; MAPK14 (BioGRID) [PMID 31980649]; MAPK3 (BioGRID) [PMID 31980649]; MAPK7 (BioGRID) [PMID 31980649]; MAPK8IP2 (BioGRID) [PMID 25814554].
HSPA1A interacts with MAPKAPK2 (BioGRID) [PMID 30021884]; MAPRE1 (BioGRID) [PMID 24552808]; MAPRE2 (BioGRID) [PMID 33961781]; MAPT (IntAct/BioGRID) [PMID 21985244, 23271055, 23554879, 29764935, 33961781]; MARCKSL1 (BioGRID) [PMID 32687490]; MARK1 (HPRD) [PMID 16306228]; MARK2 (HPRD) [PMID 16306228]; MARK3 (HPRD) [PMID 16306228]; MARK4 (HPRD) [PMID 16306228]; MARS1 (BioGRID) [PMID 35831314]; MAT2A (BioGRID) [PMID 32687490, 35831314]; MATR3 (BioGRID) [PMID 29511296, 29884807]; MAVS (BioGRID) [PMID 32687490]; MAX (BioGRID) [PMID 20946988]; MB21D2 (BioGRID) [PMID 33961781]; MBNL1 (BioGRID) [PMID 33961781]; MCCC1 (BioGRID) [PMID 32687490]; MCL1 (BioGRID) [PMID 23341456]; MCM2 (IntAct/BioGRID) [PMID 20808282, 25963833]; MCM3 (IntAct) [PMID 20808282]; MCM4 (IntAct) [PMID 20808282]; MCM5 (IntAct/BioGRID) [PMID 20808282, 25963833, 32687490]; MCM6 (IntAct/BioGRID) [PMID 20808282, 32687490]; MCM7 (IntAct/BioGRID) [PMID 20808282, 32687490]; MCRIP2 (BioGRID) [PMID 33961781].
HSPA1A interacts with MDFI (IntAct) [PMID 27107014]; MDH1 (BioGRID/HPRD) [PMID 16263121, 32687490]; MDH2 (BioGRID) [PMID 32687490]; ME2 (BioGRID) [PMID 32687490]; MEAF6 (HPRD) [PMID 12963728]; MED12 (BioGRID) [PMID 27684187]; MERTK (BioGRID) [PMID 35384245]; MET (BioGRID) [PMID 35384245]; METAP1 (BioGRID) [PMID 32687490]; METTL14 (IntAct/BioGRID) [PMID 29507755]; METTL21A (BioGRID) [PMID 23349634, 33961781]; METTL3 (IntAct/BioGRID) [PMID 29507755]; MFHAS1 (IntAct) [PMID 24286120]; MID1IP1 (BioGRID) [PMID 33961781]; MISP (BioGRID) [PMID 32687490]; MLST8 (BioGRID) [PMID 33961781]; MME (IntAct/BioGRID) [PMID 17342744]; MOB4 (BioGRID) [PMID 33961781]; MOGS (BioGRID) [PMID 32687490]; MORF4L1 (IntAct/HPRD) [PMID 12963728, 20808282]; MORF4L2 (IntAct/HPRD) [PMID 12963728, 20808282]; MOS (HPRD) [PMID 10376524]; MOV10 (DIP) [PMID 20543829]; MRC2 (BioGRID) [PMID 32687490]; MRE11 (IntAct/BioGRID) [PMID 20808282, 32687490].
HSPA1A interacts with MRGBP (HPRD) [PMID 12963728]; MRPL12 (BioGRID) [PMID 32687490]; MRPL58 (IntAct) [PMID 20186120]; MRPS18B (BioGRID) [PMID 32687490]; MRPS23 (BioGRID) [PMID 32687490]; MRPS28 (BioGRID) [PMID 32687490]; MRTFA (BioGRID) [PMID 33961781]; MRTFB (BioGRID) [PMID 32687490, 33961781]; MSH6 (BioGRID) [PMID 32687490]; MSR1 (BioGRID/HPRD) [PMID 11785981]; MST1R (BioGRID) [PMID 35384245]; MSX2 (BioGRID) [PMID 35356984]; MT-ATP6 (BioGRID) [PMID 32687490]; MTA2 (BioGRID) [PMID 32687490]; MTAP (BioGRID) [PMID 32687490]; MTF1 (BioGRID) [PMID 28416769]; MTHFD1 (HPRD) [PMID 16263121]; MTNAP1 (BioGRID) [PMID 35271311]; MTUS1 (BioGRID) [PMID 32687490]; MUSK (BioGRID) [PMID 35384245]; MVD (BioGRID) [PMID 32687490]; MVP (BioGRID) [PMID 32687490]; MXRA7 (BioGRID) [PMID 32687490]; MYBPC2 (IntAct/BioGRID) [PMID 23414517]; MYC (IntAct/BioGRID) [PMID 21150319, 35013218, 36424410].
HSPA1A interacts with MYCN (BioGRID) [PMID 35013218]; MYG1 (BioGRID/HPRD) [PMID 16263121, 32687490]; MYH10 (BioGRID) [PMID 32687490]; MYH9 (BioGRID/HPRD) [PMID 16263121, 22939629, 32687490]; MYL12A (BioGRID) [PMID 35831314]; MYL12B (BioGRID) [PMID 32687490]; MYLK2 (BioGRID) [PMID 31980649]; MYO1C (BioGRID) [PMID 32687490]; MYOF (BioGRID) [PMID 32687490]; MYSM1 (BioGRID) [PMID 17707232]; MYZAP (BioGRID) [PMID 33961781]; MZT2A (BioGRID) [PMID 33961781]; MZT2B (BioGRID) [PMID 33961781]; N4BP2 (BioGRID) [PMID 33961781]; NAA15 (BioGRID) [PMID 32687490]; NAA25 (BioGRID) [PMID 32687490]; NAA40 (BioGRID) [PMID 33916271]; NAB2 (BioGRID) [PMID 32687490]; NACA (BioGRID) [PMID 32687490]; NAE1 (BioGRID) [PMID 32687490]; NANP (BioGRID) [PMID 32687490]; NANS (HPRD) [PMID 16263121]; NAP1L4 (BioGRID) [PMID 32687490]; NAPA (IntAct) [PMID 28877994]; NAPG (IntAct/BioGRID) [PMID 28877994, 32687490].
HSPA1A interacts with NASP (BioGRID) [PMID 32687490]; NCAPH (BioGRID) [PMID 32687490]; NCBP1 (IntAct/BioGRID) [PMID 32960270, 35831314]; NCBP3 (IntAct/BioGRID) [PMID 32960270, 34079125]; NCL (BioGRID) [PMID 32687490, 35831314]; NCOR1 (BioGRID) [PMID 33961781]; NCOR2 (BioGRID) [PMID 32687490]; NDN (BioGRID) [PMID 32529326]; NDRG2 (BioGRID) [PMID 33961781]; NDUFA2 (BioGRID) [PMID 32687490]; NDUFV3 (BioGRID) [PMID 32687490]; NECTIN2 (BioGRID) [PMID 32687490]; NEDD1 (BioGRID) [PMID 23443559, 33961781]; NEDD8 (BioGRID) [PMID 21145461, 34642328]; NEK8 (IntAct/BioGRID) [PMID 26638075]; NEXN (BioGRID) [PMID 32687490]; NFATC2 (BioGRID) [PMID 27637333]; NFKB1 (IntAct/BioGRID/HPRD) [PMID 9250404, 25609649, 32687490]; NFKBIE (BioGRID) [PMID 32687490]; NFX1 (BioGRID) [PMID 17267499, 31059266]; NGLY1 (BioGRID) [PMID 32687490]; NHLRC2 (BioGRID) [PMID 30397336]; NHP2 (BioGRID) [PMID 32687490]; NINL (IntAct/BioGRID) [PMID 26638075]; NIPSNAP2 (HPRD) [PMID 16212417].
HSPA1A interacts with NME1 (BioGRID) [PMID 31980649]; NME2 (BioGRID) [PMID 31980649]; NME3 (BioGRID) [PMID 32687490]; NME7 (BioGRID) [PMID 32687490]; NMRAL1 (BioGRID) [PMID 31796584]; NNMT (BioGRID) [PMID 32687490]; NNT (BioGRID) [PMID 32687490]; NOC3L (BioGRID) [PMID 32687490]; NOD1 (IntAct) [PMID 16083881]; NOLC1 (BioGRID) [PMID 32687490]; NOM1 (IntAct) [PMID 21576267]; NONO (BioGRID) [PMID 22939629, 32687490]; NOP2 (BioGRID) [PMID 32687490]; NOP58 (BioGRID) [PMID 32687490]; NPEPPS (BioGRID) [PMID 32687490]; NPHP4 (IntAct/BioGRID) [PMID 26638075]; NPLOC4 (BioGRID) [PMID 32687490]; NPM1 (BioGRID) [PMID 32687490, 34079125]; NQO1 (HPRD) [PMID 11821413]; NR2C2 (BioGRID) [PMID 30463901]; NR3C1 (IntAct/BioGRID/HPRD) [PMID 9261129, 12093808, 24949977, 32687490]; NR4A1 (BioGRID) [PMID 33087562]; NR5A1 (IntAct) [PMID 24635384]; NSFL1C (BioGRID) [PMID 22863883]; NSRP1 (BioGRID) [PMID 35831314].
HSPA1A interacts with NTM (BioGRID) [PMID 32687490]; NTMT1 (BioGRID) [PMID 32687490]; NTRK1 (BioGRID) [PMID 25921289, 35384245]; NTRK2 (BioGRID) [PMID 35384245]; NTRK3 (BioGRID) [PMID 35384245]; NUAK1 (HPRD) [PMID 16306228]; NUAK2 (HPRD) [PMID 16306228]; NUCKS1 (BioGRID) [PMID 32687490]; NUDC (BioGRID) [PMID 32687490]; NUDCD1 (BioGRID) [PMID 32687490]; NUDCD2 (BioGRID) [PMID 32665550]; NUDT21 (BioGRID) [PMID 32687490]; NUDT3 (BioGRID) [PMID 33961781]; NUDT4 (BioGRID) [PMID 32687490]; NUDT5 (BioGRID) [PMID 32687490]; NUMA1 (HPRD) [PMID 16263121]; NUMB (BioGRID) [PMID 32687490]; NUP155 (BioGRID) [PMID 32687490]; NUP205 (BioGRID) [PMID 32687490]; NUP214 (BioGRID) [PMID 32687490]; NUP50 (BioGRID) [PMID 32687490]; NUP93 (BioGRID) [PMID 32687490]; NUP98 (BioGRID) [PMID 32687490]; NXF1 (BioGRID) [PMID 32687490]; OCIAD1 (BioGRID) [PMID 32687490].
HSPA1A interacts with OGT (BioGRID) [PMID 32994395]; OLA1 (BioGRID) [PMID 32687490]; ONECUT1 (BIND) [PMID 14988562]; OPTN (BioGRID) [PMID 32687490]; OR10A4 (BioGRID) [PMID 33961781]; ORC2 (IntAct) [PMID 20808282]; OSBPL10 (BioGRID) [PMID 32687490]; OTUB1 (IntAct/BioGRID) [PMID 26752685]; OTUD5 (BioGRID) [PMID 33961781]; OXR1 (BioGRID) [PMID 33961781]; OXSR1 (BioGRID) [PMID 32687490, 33961781]; P4HA1 (BioGRID) [PMID 32687490]; PA2G4 (BioGRID) [PMID 19037095]; PABPC1 (BioGRID/HPRD) [PMID 10205060, 32687490, 35831314]; PABPC4 (BioGRID) [PMID 35831314]; PABPN1 (BioGRID) [PMID 35831314]; PACSIN1 (BioGRID) [PMID 19041431]; PACSIN2 (BioGRID) [PMID 19041431]; PACSIN3 (BioGRID) [PMID 19041431]; PAFAH1B1 (BioGRID) [PMID 32687490]; PAGE4 (BioGRID) [PMID 32698014]; PAICS (BioGRID) [PMID 32687490]; PAIP1 (BioGRID) [PMID 32687490]; PAK1 (BioGRID) [PMID 31980649]; PAK2 (BioGRID) [PMID 33961781].
HSPA1A interacts with PALLD (BioGRID) [PMID 32687490, 33961781]; PALS1 (BioGRID) [PMID 33961781]; PAN2 (BioGRID) [PMID 23398456]; PARP1 (BioGRID) [PMID 27787517, 32687490]; PARP10 (BioGRID) [PMID 32687490]; PATL1 (BioGRID) [PMID 33961781]; PAWR (BioGRID) [PMID 32687490]; PAX8 (IntAct) [PMID 20195357]; PAXIP1 (BioGRID) [PMID 33961781]; PAXX (BioGRID) [PMID 32687490]; PC (BioGRID) [PMID 32687490]; PCBP1 (BioGRID) [PMID 32687490, 35102251]; PCBP2 (BioGRID) [PMID 32687490]; PCCA (BioGRID) [PMID 32687490]; PCDH7 (BioGRID) [PMID 36762613]; PCGF2 (DIP) [PMID 20543829]; PCGF6 (DIP) [PMID 20543829]; PCMT1 (BioGRID) [PMID 32687490]; PCNP (BioGRID) [PMID 32687490]; PCYOX1 (BioGRID) [PMID 32687490]; PDAP1 (BioGRID) [PMID 32687490]; PDCD11 (BioGRID) [PMID 32687490]; PDE12 (BioGRID) [PMID 32687490]; PDGFRA (BioGRID) [PMID 35384245]; PDGFRB (BioGRID) [PMID 35384245].
HSPA1A interacts with PDHB (BioGRID) [PMID 32687490]; PDIA3 (BioGRID) [PMID 32687490, 33957083, 35831314]; PDIA4 (BioGRID) [PMID 32687490]; PDLIM4 (BioGRID) [PMID 32687490]; PDLIM5 (BioGRID) [PMID 33961781, 35831314]; PDLIM7 (BioGRID) [PMID 32687490]; PDPK1 (BioGRID) [PMID 31980649]; PDPR (BioGRID) [PMID 32687490]; PEBP1 (BioGRID) [PMID 32687490]; PELI3 (BioGRID) [PMID 33961781]; PELO (BioGRID) [PMID 32687490]; PELP1 (BioGRID) [PMID 32687490]; PEX11B (BioGRID) [PMID 32687490]; PEX14 (BioGRID) [PMID 32687490]; PEX5 (BioGRID/HPRD) [PMID 11415446, 33961781]; PFKL (BioGRID) [PMID 35831314]; PGAM1 (BioGRID) [PMID 32687490]; PGAM5 (IntAct/BioGRID/HPRD) [PMID 16169070]; PGD (BioGRID) [PMID 32687490]; PGK1 (BioGRID/HPRD) [PMID 16263121, 32687490]; PGR (BioGRID) [PMID 11809754]; PHACTR4 (BioGRID) [PMID 33961781]; PHB1 (BioGRID) [PMID 27025967, 32687490]; PHC1 (HPRD) [PMID 12167701]; PHC2 (DIP/HPRD) [PMID 12167701, 20543829].
HSPA1A interacts with PHF6 (BioGRID) [PMID 32687490]; PHGDH (IntAct/BioGRID) [PMID 28877994, 32687490]; PHLPP1 (BioGRID) [PMID 33397691]; PI4KB (BioGRID) [PMID 33961781]; PIAS1 (BioGRID) [PMID 34537242]; PIH1D1 (BioGRID) [PMID 28515276]; PIK3C3 (BioGRID) [PMID 23569248]; PIK3R2 (BioGRID) [PMID 19380743]; PINK1 (BioGRID) [PMID 23885119, 31300519]; PIP5K1A (BioGRID) [PMID 32687490]; PIPOX (HPRD) [PMID 16212417]; PITHD1 (BioGRID) [PMID 33961781]; PITPNB (BioGRID) [PMID 32687490]; PKHD1L1 (DIP) [PMID 20543829]; PKM (BioGRID/HPRD) [PMID 16263121, 32687490, 34951719]; PKP1 (BioGRID) [PMID 32687490]; PLAA (BioGRID) [PMID 32687490]; PLCD4 (BioGRID) [PMID 33961781]; PLD2 (BioGRID) [PMID 35007762]; PLD3 (BioGRID) [PMID 35007762]; PLD5 (BioGRID) [PMID 35007762]; PLD6 (BioGRID) [PMID 35007762]; PLEKHA4 (BioGRID) [PMID 31091453]; PLEKHA7 (IntAct) [PMID 28877994]; PLG (BioGRID) [PMID 17206383].
HSPA1A interacts with PLIN3 (BioGRID) [PMID 32687490]; PLK1 (IntAct) [PMID 21887822]; PLK4 (BioGRID) [PMID 36736316]; PLOD1 (BioGRID) [PMID 35831314]; PLRG1 (BioGRID) [PMID 32687490]; PML (BioGRID) [PMID 34795231]; PNPLA5 (BioGRID) [PMID 33961781]; POC5 (BioGRID) [PMID 33961781]; PODXL (BioGRID) [PMID 32687490]; POLDIP3 (BioGRID) [PMID 32687490]; POLR2E (HPRD) [PMID 16212417]; POLR2M (BioGRID) [PMID 33961781]; POT1 (IntAct/BioGRID) [PMID 21044950]; PPA1 (BioGRID) [PMID 35831314]; PPARG (BioGRID) [PMID 30699358]; PPIA (BioGRID) [PMID 25678563, 32687490]; PPID (BioGRID) [PMID 21146485, 32687490]; PPIP5K2 (BioGRID) [PMID 33961781]; PPL (BioGRID) [PMID 32687490]; PPP1CB (BioGRID) [PMID 35831314]; PPP1R12A (BioGRID) [PMID 33961781, 35831314]; PPP1R15A (IntAct/HPRD) [PMID 12724406, 29109149]; PPP1R2 (BioGRID) [PMID 33961781]; PPP2CA (BioGRID/HPRD) [PMID 16306228, 32687490]; PPP2R1A (BioGRID) [PMID 23443559, 32687490, 35831314].
HSPA1A interacts with PPP2R1B (HPRD) [PMID 16306228]; PPP2R2A (HPRD) [PMID 16306228]; PPP2R2B (IntAct) [PMID 19156129]; PPP5C (IntAct/BioGRID) [PMID 21360678, 32687490]; PPP6C (BioGRID) [PMID 27684187]; PPP6R1 (BioGRID) [PMID 33961781]; PPP6R2 (BioGRID) [PMID 33961781]; PPT1 (BioGRID) [PMID 26217791]; PPWD1 (BioGRID) [PMID 33961781]; PRDX2 (BioGRID) [PMID 32687490]; PRDX4 (BioGRID) [PMID 32687490]; PRDX6 (BioGRID) [PMID 32687490]; PRKAA1 (HPRD) [PMID 16306228]; PRKAB1 (HPRD) [PMID 16306228]; PRKAB2 (HPRD) [PMID 16306228]; PRKAG1 (BioGRID/HPRD) [PMID 16306228, 32687490]; PRKAR2A (BioGRID) [PMID 32687490, 35831314]; PRKCA (BioGRID/HPRD) [PMID 12080070, 31980649, 35831314]; PRKCE (BioGRID) [PMID 31980649]; PRKCG (BioGRID) [PMID 31980649]; PRKCI (BioGRID) [PMID 31980649]; PRKCSH (BioGRID) [PMID 32687490]; PRKCZ (BioGRID) [PMID 31980649]; PRKDC (IntAct/HPRD) [PMID 16263121, 20808282]; PRKN (IntAct/BioGRID/HPRD) [PMID 12150907, 24244333, 32814053, 32929329, 35256949, 35509820 and 1 more].
HSPA1A interacts with PRMT1 (BioGRID) [PMID 34728620]; PRMT8 (BioGRID) [PMID 18320585]; PROCR (BioGRID) [PMID 32687490]; PRPF19 (BioGRID) [PMID 35831314]; PRPF40A (BioGRID) [PMID 32687490]; PRPF8 (BioGRID) [PMID 28515276, 32687490]; PRPH (BioGRID) [PMID 34079125]; PRR5 (IntAct) [PMID 17461779]; PRRC2C (BioGRID) [PMID 33961781]; PRUNE1 (BioGRID) [PMID 33961781]; PRXL2A (BioGRID) [PMID 33961781]; PSAT1 (HPRD) [PMID 16263121]; PSMA3 (BioGRID) [PMID 30009671]; PSMA4 (BioGRID) [PMID 32687490]; PSMA5 (BioGRID) [PMID 32687490]; PSMB1 (BioGRID) [PMID 32687490]; PSMB2 (BioGRID) [PMID 32723828]; PSMB3 (BioGRID) [PMID 32687490]; PSMB5 (HPRD) [PMID 16263121]; PSMC3 (BioGRID) [PMID 35831314]; PSMC4 (BioGRID) [PMID 32687490]; PSMC5 (BioGRID) [PMID 27477512, 32687490]; PSMC6 (BioGRID) [PMID 35831314]; PSMD10 (IntAct/BioGRID) [PMID 24338975, 35831314]; PSMD11 (BioGRID) [PMID 32687490, 35831314].
HSPA1A interacts with PSMD12 (BioGRID) [PMID 32687490]; PSMD13 (BioGRID) [PMID 35831314]; PSMD14 (BioGRID) [PMID 28821611, 30745168, 32723828, 35530310]; PSMD2 (BioGRID) [PMID 32687490]; PSMD4 (BioGRID) [PMID 27114451, 32687490]; PSMD6 (BioGRID) [PMID 35831314]; PSMD8 (BioGRID) [PMID 32687490]; PSME1 (BioGRID) [PMID 32687490]; PSME3 (BioGRID) [PMID 32687490, 35831314]; PSME3IP1 (BioGRID) [PMID 32687490]; PSTPIP1 (BioGRID) [PMID 19041431]; PTBP3 (IntAct) [PMID 22575643]; PTEN (BioGRID) [PMID 21532586]; PTGES3 (HPRD) [PMID 9261129, 12077419]; PTGES3L-AARSD1 (BioGRID) [PMID 32687490]; PTGR1 (BioGRID) [PMID 32687490]; PTK2 (BioGRID) [PMID 33961781]; PTK6 (BioGRID) [PMID 31980649]; PTMA (BioGRID/HPRD) [PMID 11310559, 30719818]; PTPN11 (BioGRID) [PMID 35831314]; PTPN12 (BioGRID) [PMID 31980649, 32687490]; PTPN13 (BioGRID) [PMID 33961781]; PTPN23 (BioGRID) [PMID 32687490, 33961781]; PTPRF (BioGRID) [PMID 25458010]; PTRH2 (BioGRID) [PMID 32687490].
HSPA1A interacts with PUM1 (BioGRID) [PMID 33961781]; PXN (BioGRID) [PMID 14718530, 31980649]; PYCR2 (BioGRID) [PMID 33957083]; PYGB (BioGRID) [PMID 32687490]; QARS1 (BioGRID) [PMID 35831314]; QKI (BioGRID) [PMID 33961781]; QRICH1 (BioGRID) [PMID 33961781]; QSER1 (BioGRID) [PMID 33961781]; R3HDM1 (BioGRID) [PMID 33961781]; RAB11A (IntAct/BioGRID) [PMID 29568061]; RAB11B (BioGRID) [PMID 32687490]; RAB14 (BioGRID) [PMID 32687490]; RAB34 (BioGRID) [PMID 32687490]; RAB35 (BioGRID) [PMID 32687490]; RAB3B (BioGRID) [PMID 34079125]; RAB3IP (IntAct) [PMID 21273506]; RAB7A (BioGRID) [PMID 32687490]; RAB9A (IntAct/BioGRID) [PMID 29568061]; RABGAP1 (BioGRID) [PMID 32687490]; RAC1 (BioGRID) [PMID 32687490]; RACK1 (BioGRID) [PMID 32687490]; RAD18 (BioGRID) [PMID 27377895, 31076518, 32687490, 33961781]; RAD21 (BioGRID) [PMID 32687490]; RAD23A (IntAct/BioGRID) [PMID 16712842, 32687490]; RAD23B (BioGRID) [PMID 27114451].